Gene set: HIV-Associated Lipodystrophy Syndrome
Species: Homo sapiens
Database: Enrichr library DisGeNET
Set type: genes associated with a disease
Resource: https://www.disgenet.org

Genes (10):
- ADIPOQ (adiponectin, C1Q and collagen domain containing)
- CXCL8 (C-X-C motif chemokine ligand 8)
- GLMN (glomulin)
- IL6 (interleukin 6)
- LMNA (lamin A/C)
- LPIN1 (lipin 1)
- PPARG (peroxisome proliferator activated receptor gamma)
- TCN1 (transcobalamin 1)
- TNF (tumor necrosis factor)
- ZMPSTE24 (zinc metallopeptidase STE24)
